# Codependency

Organism: Homo sapiens
Source: Harmonizome dataset DisGeNET Gene-Disease Associations
Set type: disease
Association: gene-disease associations curated from genetic association studies
Measurement: genetic association by data aggregation from genome-wide association and other genetic association studies

Genes (19):
- PDGFC (platelet derived growth factor C)
- FES (FES proto-oncogene, tyrosine kinase)
- ERBB2 (erb-b2 receptor tyrosine kinase 2)
- PDAP1 (PDGFA associated protein 1)
- IPO11 (importin 11)
- HTR1A (5-hydroxytryptamine receptor 1A)
- RPS6KA3 (ribosomal protein S6 kinase A3)
- HTR2B (5-hydroxytryptamine receptor 2B)
- STAT6 (signal transducer and activator of transcription 6)
- AGT (angiotensinogen)
- MCL1 (MCL1 apoptosis regulator, BCL2 family member)
- BCL2 (BCL2 apoptosis regulator)
- S100B (S100 calcium binding protein B)
- TIA1 (TIA1 cytotoxic granule associated RNA binding protein)
- PABPC1 (poly(A) binding protein cytoplasmic 1)
- PDGFRA (platelet derived growth factor receptor alpha)
- ESR1 (estrogen receptor 1)
- FDPS (farnesyl diphosphate synthase)
- PDYN (prodynorphin)

Link: https://www.disgenet.org/browser/0/1/0/C0086025
